Organism: Rattus norvegicus
Source: Gene Ontology annotations
Aspect: biological process
Evidence codes: ISO sequence orthology

Genes annotated directly (1):
- Si (sucrase-isomaltase): involved in, ISO

GO term: sucrose catabolic process
The chemical reactions and pathways resulting in the breakdown of sucrose, the disaccharide fructofuranosyl-glucopyranoside.
Identifier: GO:0005987
Synonyms: sucrose breakdown; sucrose catabolism; sucrose degradation
Parent terms: is a sucrose metabolic process; is a disaccharide catabolic process
